Gene list: uridine
Species: Homo sapiens
Database: Harmonizome dataset GeneRIF Biological Term Annotations
Set type: biological term
Association: gene-biological term associations from literature-supported statements describing functions of genes
Measurement: association by literature curation

Genes (26):
- UGP2 (UDP-glucose pyrophosphorylase 2)
- ALKBH8 (alkB homolog 8, tRNA methyltransferase)
- HNRNPC (heterogeneous nuclear ribonucleoprotein C)
- UPP1 (uridine phosphorylase 1)
- APOBEC3G (apolipoprotein B mRNA editing enzyme catalytic subunit 3G)
- NAGK (N-acetylglucosamine kinase)
- SLC28A2 (solute carrier family 28 member 2)
- UGT1A1 (UDP glucuronosyltransferase family 1 member A1)
- HCFC1 (host cell factor C1)
- TYMP (thymidine phosphorylase)
- MT-TI (mitochondrially encoded tRNA isoleucine)
- DHX9 (DExH-box helicase 9)
- ABCC2 (ATP binding cassette subfamily C member 2)
- GNE (glucosamine (UDP-N-acetyl)-2-epimerase/N-acetylmannosamine kinase)
- USB1 (U6 snRNA biogenesis phosphodiesterase 1)
- UMPS (uridine monophosphate synthetase)
- NEWENTRY
- SLC29A1 (solute carrier family 29 member 1 (Augustine blood group))
- P2RY2 (purinergic receptor P2Y2)
- OGT (O-linked N-acetylglucosamine (GlcNAc) transferase)
- ETF1 (eukaryotic translation termination factor 1)
- UGT1A4 (UDP glucuronosyltransferase family 1 member A4)
- CD55 (CD55 molecule (Cromer blood group))
- P2RY6 (pyrimidinergic receptor P2Y6)
- UPP2 (uridine phosphorylase 2)
- SLC28A3 (solute carrier family 28 member 3)
